Phenotype: abnormal ductus venosus morphology
Species: Mus musculus
Database: Mouse Genome Informatics, Mammalian Phenotype annotations of single-gene genotypes
Description: any structural anomaly of the embryonic connection between the portal vein and inferior vena cava formed by the left umbilical vein that allows oxygenated blood to bypass the developing liver during the time when this connection is normally open; this normally closes during develpment to adulthood
Identifier: MP:0013873
Parent terms: is a abnormal vein morphology
Child terms with annotated genes: patent ductus venosus (3); ductus venosus stenosis (9); abnormal ductus venosus topology (5); abnormal ductus venosus valve morphology (49); duplication of ductus venosus (3); absent ductus venosus (1)

Genes whose perturbation gives this phenotype (5):
- Chtop (chromatin target of PRMT1): Chtop<tm1a(EUCOMM)Wtsi>/Chtop<tm1a(EUCOMM)Wtsi>
- Rala (Ras like proto-oncogene A): Rala<tm1a(EUCOMM)Wtsi>/Rala<tm1a(EUCOMM)Wtsi>
- Kifbp (kinesin family binding protein): Kifbp<tm1a(KOMP)Wtsi>/Kifbp<tm1a(KOMP)Wtsi>
- Brd2 (bromodomain containing 2): Brd2<em1(IMPC)Wtsi>/Brd2<em1(IMPC)Wtsi>
- Prkab1 (protein kinase, AMP-activated, beta 1 non-catalytic subunit): Prkab1<tm1a(KOMP)Wtsi>/Prkab1<tm1a(KOMP)Wtsi>

Further genes annotated to more specific terms (53):
- 1700067K01Rik (RIKEN cDNA 1700067K01 gene)
- Actn4 (actinin alpha 4)
- Adamts3 (ADAM metallopeptidase with thrombospondin type 1 motif 3)
- Adcy9 (adenylate cyclase 9)
- Ahr (aryl-hydrocarbon receptor)
- Aip (aryl-hydrocarbon receptor-interacting protein)
- Anks6 (ankyrin repeat and sterile alpha motif domain containing 6)
- Arnt (aryl hydrocarbon receptor nuclear translocator)
- Atg16l1 (autophagy related 16 like 1)
- Atp11a (ATPase, class VI, type 11A)
- Auts2 (autism susceptibility candidate 2)
- B9d2 (B9 protein domain 2)
- Camsap3 (calmodulin regulated spectrin-associated protein family, member 3)
- Capza2 (capping actin protein of muscle Z-line subunit alpha 2)
- Celf4 (CUGBP, Elav-like family member 4)
- Cfap53 (cilia and flagella associated protein 53)
- Chst11 (carbohydrate sulfotransferase 11)
- Cog6 (component of oligomeric golgi complex 6)
- Col4a2 (collagen, type IV, alpha 2)
- Coro1c (coronin, actin binding protein 1C)
- Crim1 (cysteine rich transmembrane BMP regulator 1)
- Dmxl2 (Dmx-like 2)
- Ehbp1l1 (EH domain binding protein 1-like 1)
- Exoc3l2 (exocyst complex component 3-like 2)
- Flvcr2 (feline leukemia virus subgroup C cellular receptor 2)
- Fut8 (fucosyltransferase 8)
- Gas2l2 (growth arrest-specific 2 like 2)
- H13 (histocompatibility 13)
- Hmgxb3 (HMG box domain containing 3)
- Ltap1 (lipid transport auxiliary protein 1)
- Morc2a (microrchidia 2A)
- Mybphl (myosin binding protein H-like)
- Npat (nuclear protein in the AT region)
- Nsun2 (NOL1/NOP2/Sun domain family member 2)
- Prmt7 (protein arginine N-methyltransferase 7)
- Psph (phosphoserine phosphatase)
- Pth1r (parathyroid hormone 1 receptor)
- Pthlh (parathyroid hormone-like peptide)
- Rpgrip1l (Rpgrip1-like)
- Setd5 (SET domain containing 5)
- Sh3pxd2a (SH3 and PX domains 2A)
- Slc25a20 (solute carrier family 25 (mitochondrial carnitine/acylcarnitine translocase), member 20)
- Smg9 (SMG9 nonsense mediated mRNA decay factor)
- Ssr2 (signal sequence receptor, beta)
- Syt1 (synaptotagmin I)
- Tcf7l2 (transcription factor 7 like 2, T cell specific, HMG box)
- Tent5c (terminal nucleotidyltransferase 5C)
- Traf6 (TNF receptor-associated factor 6)
- Trappc9 (trafficking protein particle complex 9)
- Trim45 (tripartite motif-containing 45)
- Trp53bp2 (transformation related protein 53 binding protein 2)
- Tulp4 (TUB like protein 4)
- Zmynd11 (zinc finger, MYND domain containing 11)
